Compounds and their targets, DGIdb
Organism: Homo sapiens

Purine derivative 2: CNR1 (TTD)
Purine derivative 3: CNR1 (TTD)
Pyrazole derivative 1: CNR1 (TTD)
Pyrazole derivative 2: CNR1 (TTD)
Pyrazole derivative 20: CNR1 (TTD)
Pyrazole derivative 21: CNR1 (TTD)
Pyrazole derivative 23: CNR1 (TTD)
Pyrazole derivative 27: CNR1 (TTD)
Pyrazole derivative 34: CNR1 (TTD)
Pyrazole derivative 6: CNR1 (TTD)
Pyrazole derivative 7: CNR1 (TTD)
Pyrazole derivative 8: CNR1 (TTD)
Pyrazoline derivative 11: CNR1 (TTD)
Pyrazoline derivative 2: CNR1 (TTD)
Pyrazoline derivative 4: CNR1 (TTD)
Pyrazolo[1,5-a]pyrimidine derivative 4: CNR1 (TTD)
Pyrazolo[1,5-a]pyrimidine derivative 8: CNR1 (TTD)
Pyrido[2,3-d]pyrimidine derivative 1: CNR1 (TTD)
Pyrrole derivative 2: CNR1 (TTD)
Pyrrole derivative 6: CNR1 (TTD)
Sulfonamide derivative 1: CNR1 (TTD)
Sulfonylated piperazine derivative 2: CNR1 (TTD)
Tetra-hydro-1H-1,2,6-triazaazulene derivative 2: CNR1 (TTD)
ZY01: CNR1 (TTD)
PMID27215781-Compound-1: CNR1 (TTD)
1,2,4-triazole derivative 1: CNR1 (TTD)
1,5-diphenylpyrrolidin-2-one derivative 1: CNR1 (TTD)
1,5-diphenylpyrrolidin-2-one derivative 2: CNR1 (TTD)
4-methyl-4,5-dihydro-1H-pyrazole-3-carboxamide derivative 1: CNR1 (TTD)
Aminoazetidine derivative 7: CNR1 (TTD)
Aminoazetidine derivative 9: CNR1 (TTD)
Azetidine derivative 3: CNR1 (TTD)
Azetidine derivative 4: CNR1 (TTD)
Diaryl morpholine derivative 1: CNR1 (TTD)
Diaryl piperazine derivative 1: CNR1 (TTD)
Furopyridine derivative 1: CNR1 (TTD)
Heterocyclic-substituted 3-alkyl azetidine derivative 1: CNR1 (TTD)
Heterocyclic-substituted 3-alkyl azetidine derivative 3: CNR1 (TTD)
Imidazole derivative 2: CNR1 (TTD)
Imidazolidine-2,4-dione derivative 1: CNR1 (TTD)
